GO term: regulation of nucleotide-binding domain, leucine rich repeat containing receptor signaling pathway
Species: Rattus norvegicus
Database: Gene Ontology annotations
Description: Any process that modulates the frequency, rate, or extent of a nucleotide-binding domain, leucine rich repeat containing receptor signaling pathway (NLR) pathway.
Identifier: GO:0070424
Parent terms: is a regulation of cytoplasmic pattern recognition receptor signaling pathway
Regulates: regulates nucleotide-binding domain, leucine rich repeat containing receptor signaling pathway
Child terms with annotated genes: negative regulation of nucleotide-binding domain, leucine rich repeat containing receptor signaling pathway (4); positive regulation of nucleotide-binding domain, leucine rich repeat containing receptor signaling pathway (8); regulation of nucleotide-binding oligomerization domain containing 1 signaling pathway (5); regulation of nucleotide-binding oligomerization domain containing 2 signaling pathway (11)
Aspect: biological process
Evidence codes: IEA electronic annotation; ISO sequence orthology; ISS sequence or structural similarity

Genes annotated directly (3):
- Birc2 (baculoviral IAP repeat-containing 2): involved in, IEA
- Slc15a2 (solute carrier family 15 member 2): involved in, ISS; ISO
- Slc15a4 (solute carrier family 15 member 4): involved in, ISS; ISO

Further genes annotated to more specific terms (11):
Slc15a3, Slc46a2, Erbin, Znrf4, Tlr4, Tnfaip3, Peli3, Hspa1a, Hspa1b, Ptpn22, Nagk
